Organism: Homo sapiens
Source: Harmonizome dataset HMDB Metabolites of Enzymes
Set type: metabolite
Association: protein-metabolite associations by manual literature curation
Measurement: association by literature curation

Genes (108):
- PRKCB (protein kinase C beta)
- KSR1 (kinase suppressor of ras 1)
- DGAT1 (diacylglycerol O-acyltransferase 1)
- DGKQ (diacylglycerol kinase theta)
- PRKCE (protein kinase C epsilon)
- PLCG1 (phospholipase C gamma 1)
- CDC42BPA (CDC42 binding protein kinase alpha)
- PCYT1A (phosphate cytidylyltransferase 1A, choline)
- KSR2 (kinase suppressor of ras 2)
- ARHGEF28 (Rho guanine nucleotide exchange factor 28)
- DAGLA (diacylglycerol lipase alpha)
- RAPGEF2 (Rap guanine nucleotide exchange factor 2)
- PNPLA2 (patatin like domain 2, triacylglycerol lipase)
- PRKCQ (protein kinase C theta)
- PLEKHM3 (pleckstrin homology domain containing M3)
- PLCD3 (phospholipase C delta 3)
- GMIP (GEM interacting protein)
- RASGRP2 (RAS guanyl releasing protein 2)
- TRPC3 (transient receptor potential cation channel subfamily C member 3)
- CDC42BPB (CDC42 binding protein kinase beta)
- DGKE (diacylglycerol kinase epsilon)
- DEF8 (differentially expressed in FDCP 8 homolog)
- ARAF (A-Raf proto-oncogene, serine/threonine kinase)
- DGKA (diacylglycerol kinase alpha)
- ARHGAP45 (Rho GTPase activating protein 45)
- LIPG (lipase G, endothelial type)
- PLCE1 (phospholipase C epsilon 1)
- STAC3 (SH3 and cysteine rich domain 3)
- PRKCI (protein kinase C iota)
- UNC13C (unc-13 homolog C)
- DAGLB (diacylglycerol lipase beta)
- CDC42BPG (CDC42 binding protein kinase gamma)
- AWAT1 (acyl-CoA wax alcohol acyltransferase 1)
- PLEKHM1 (pleckstrin homology and RUN domain containing M1)
- PNLIPRP3 (pancreatic lipase related protein 3)
- PLCB4 (phospholipase C beta 4)
- ROCK2 (Rho associated coiled-coil containing protein kinase 2)
- TNS2 (tensin 2)
- AGK (acylglycerol kinase)
- SGMS1 (sphingomyelin synthase 1)
- MYO9B (myosin IXB)
- CDS2 (CDP-diacylglycerol synthase 2)
- MOGAT1 (monoacylglycerol O-acyltransferase 1)
- GAL3ST1 (galactose-3-O-sulfotransferase 1)
- PRKD1 (protein kinase D1)
- PITPNM1 (phosphatidylinositol transfer protein membrane associated 1)
- TRPC6 (transient receptor potential cation channel subfamily C member 6)
- LPL (lipoprotein lipase)
- PRKCH (protein kinase C eta)
- DGAT2L6 (diacylglycerol O-acyltransferase 2 like 6)
- RASGRP1 (RAS guanyl releasing protein 1)
- PLCG2 (phospholipase C gamma 2)
- DGKH (diacylglycerol kinase eta)
- PNLIP (pancreatic lipase)
- PRKCZ (protein kinase C zeta)
- RAF1 (Raf-1 proto-oncogene, serine/threonine kinase)
- PLPP2 (phospholipid phosphatase 2)
- PLCB2 (phospholipase C beta 2)
- PRKD3 (protein kinase D3)
- LIPF (lipase F, gastric type)
- PLCZ1 (phospholipase C zeta 1)
- BRAF (B-Raf proto-oncogene, serine/threonine kinase)
- PLPP3 (phospholipid phosphatase 3)
- PNLIPRP2 (pancreatic lipase related protein 2 (gene/pseudogene))
- CDS1 (CDP-diacylglycerol synthase 1)
- CIT (citron rho-interacting serine/threonine kinase)
- PRKCD (protein kinase C delta)
- DGKG (diacylglycerol kinase gamma)
- CHPT1 (choline phosphotransferase 1)
- TRPC7 (transient receptor potential cation channel subfamily C member 7)
- PLPP1 (phospholipid phosphatase 1)
- SGMS2 (sphingomyelin synthase 2)
- VAV3 (vav guanine nucleotide exchange factor 3)
- CEL (carboxyl ester lipase)
- DGKK (diacylglycerol kinase kappa)
- PRKCG (protein kinase C gamma)
- RASGRP4 (RAS guanyl releasing protein 4)
- AWAT2 (acyl-CoA wax alcohol acyltransferase 2)
- RASSF1 (Ras association domain family member 1)
- SLC27A1 (solute carrier family 27 member 1)
- ROCK1 (Rho associated coiled-coil containing protein kinase 1)
- MOGAT2 (monoacylglycerol O-acyltransferase 2)
- DGAT2 (diacylglycerol O-acyltransferase 2)
- VAV2 (vav guanine nucleotide exchange factor 2)
- PRKD2 (protein kinase D2)
- ARHGAP29 (Rho GTPase activating protein 29)
- UNC13A (unc-13 homolog A)
- PLCB3 (phospholipase C beta 3)
- PLCH2 (phospholipase C eta 2)
- PGS1 (phosphatidylglycerophosphate synthase 1)
- MOGAT3 (monoacylglycerol O-acyltransferase 3)
- PNPLA4 (patatin like domain 4, phospholipase and triacylglycerol lipase)
- PLCD4 (phospholipase C delta 4)
- PLCB1 (phospholipase C beta 1)
- PRKCA (protein kinase C alpha)
- DGKB (diacylglycerol kinase beta)
- PNLIPRP1 (pancreatic lipase related protein 1)
- DGKI (diacylglycerol kinase iota)
- LIPC (lipase C, hepatic type)
- PNPLA3 (patatin like domain 3, 1-acylglycerol-3-phosphate O-acyltransferase)
- UNC13B (unc-13 homolog B)
- DGKD (diacylglycerol kinase delta)
- ARHGEF2 (Rho/Rac guanine nucleotide exchange factor 2)
- CDIPT (CDP-diacylglycerol--inositol 3-phosphatidyltransferase)
- LIPE (lipase E, hormone sensitive type)
- PLCH1 (phospholipase C eta 1)
- AKAP13 (A-kinase anchoring protein 13)
- PLCD1 (phospholipase C delta 1)

Set: DG(20:3n9/0:0/20:4n3)
Link: http://www.hmdb.ca/metabolites/HMDB56247
